GO term: chromosome condensation
Species: Bos taurus
Database: Gene Ontology annotations
Description: The progressive compaction of dispersed interphase chromatin into threadlike chromosomes prior to mitotic or meiotic nuclear division, or during apoptosis, in eukaryotic cells.
Identifier: GO:0030261
Synonyms: eukaryotic chromosome condensation; nuclear chromosome condensation
Parent terms: is a chromosome organization
Child terms with annotated genes: mitotic chromosome condensation (12); meiotic chromosome condensation (2); apoptotic chromosome condensation (2)
Aspect: biological process
Evidence codes: IBA biological aspect of ancestor; IEA electronic annotation; ISS sequence or structural similarity

Genes annotated directly (4):
- NCAPD2 (non-SMC condensin I complex subunit D2): involved in, IEA
- H1-2 (H1.2 linker histone, cluster member): involved in, ISS; IBA; IEA
- H1-1 (H1.1 linker histone, cluster member): involved in, IBA; IEA
- NCAPH2 (non-SMC condensin II complex subunit H2): involved in, IEA

Genes annotated directly: involved in, IBA (8):
H1-0 H1-10 H1-3 H1-4 H1-7 H1-8 H1-9 KMT5A

Further genes annotated to more specific terms (12):
AKAP8, AKAP8L, ERN2, NCAPD3, NCAPG, NCAPG2, NCAPH, NUSAP1, PHF13, SMC2, SMC4, TOP2A
